microRNA set: GO0006352 dna dependent transcription initiation
Species: Homo sapiens
Database: miEAA, miRWalk GO mature

microRNAs (43):
hsa-miR-155-5p, hsa-miR-197-3p, hsa-miR-192-5p, hsa-let-7c-5p, hsa-miR-335-5p, hsa-miR-106b-5p, hsa-miR-760, hsa-miR-182-5p, hsa-let-7a-5p, hsa-miR-24-3p, hsa-miR-374b-5p, hsa-miR-33a-5p, hsa-miR-9-5p, hsa-miR-877-3p, hsa-miR-7-5p, hsa-miR-17-5p, hsa-miR-193b-3p, hsa-let-7b-5p, hsa-miR-93-5p, hsa-miR-130b-3p, hsa-miR-296-3p, hsa-miR-26b-5p, hsa-miR-19b-3p, hsa-miR-196b-5p, hsa-miR-18a-5p,
hsa-miR-92b-3p, hsa-miR-1-3p, hsa-miR-30b-5p, hsa-miR-98-5p, hsa-miR-215-5p, hsa-miR-491-5p, hsa-miR-424-5p, hsa-miR-25-3p, hsa-miR-224-5p, hsa-miR-32-5p, hsa-miR-181b-5p, hsa-miR-361-5p, hsa-miR-204-5p, hsa-miR-181a-5p, hsa-miR-21-5p, hsa-miR-615-3p, hsa-let-7e-5p, hsa-miR-15b-5p
